Organism: Caenorhabditis elegans
Source: Alliance of Genome Resources curated wild-type expression

Genes expressed here (41):
- acr-16 (Acetylcholine receptor subunit alpha-type acr-16): (Nematoda Life Stage, in situ reporter) PMID:22991463
- arx-7 (Actin-related protein 2/3 complex subunit 5): (Nematoda Life Stage, in situ reporter) PMID:22991463
- bar-1 (Beta-catenin/armadillo-related protein 1): (Nematoda Life Stage, in situ reporter) PMID:26952214
- cul-3 (Cullin family profile domain-containing protein;Cullin neddylation domain-containing protein;Cullin-3): (Nematoda Life Stage, in situ reporter) PMID:26952214
- dmd-3 (Doublesex- and mab-3-related transcription factor dmd-3): (Nematoda Life Stage, in situ reporter) PMID:18550714; (L3 larva Ce, expression assay) PMID:38880276; 3 more
- efa-6 (Exchange factor for Arf-6): (Nematoda Life Stage, in situ reporter) PMID:30220571
- eor-1 (C2H2-type domain-containing protein;Zinc finger protein): (Nematoda Life Stage, in situ reporter) PMID:27472063
- gar-3 (Muscarinic acetylcholine receptor gar-3): (Nematoda Life Stage, in situ reporter) PMID:22991463
- glr-2 (Glutamate receptor 2): (Nematoda Life Stage, in situ reporter) PMID:22991463
- gon-1 (A disintegrin and metalloproteinase with thrombospondin motifs gon-1;Peptidase M12B domain-containing protein): (Nematoda Life Stage, in situ reporter) PMID:10376599
- him-1 (Structural maintenance of chromosomes protein 1): (Nematoda Life Stage, immunohistochemistry) PMID:22991463
- him-4 (EGF-like domain-containing protein;Ig-like domain-containing protein): (Nematoda Life Stage, in situ reporter) PMID:11222143
- hlh-12 (Helix-loop-helix protein hlh-12): (Nematoda Life Stage, in situ reporter) PMID:17588558
- lag-2 (Protein lag-2): (Nematoda Life Stage, in situ reporter) PMID:11807036
- let-70 (Ubiquitin-conjugating enzyme E2 2): (Nematoda Life Stage, in situ reporter) PMID:26952214
- lin-17 (Frizzled-4): (Nematoda Life Stage, in situ reporter) PMID:26952214
- lin-29 (C2H2-type domain-containing protein;Zinc finger transcription factor lin-29): (Nematoda Life Stage, immunohistochemistry) PMID:9986728
- lnkn-1 (Protein linkin): (adult Ce, in situ reporter) PMID:25437307; (L4 larva Ce, in situ reporter) PMID:25437307; 1 more
- mab-20 (Semaphorin-2A): (Nematoda Life Stage, in situ reporter) PMID:10648234
- mab-3 (Protein male abnormal 3): (L3 larva Ce, in situ reporter) PMID:38880276; (L3 larva Ce, expression assay) PMID:38880276; 2 more
- mig-2 (Ras-related C3 botulinum toxin substrate 1;Signal recognition particle protein): (Nematoda Life Stage, in situ reporter) PMID:19906858
- mig-5 (Segment polarity protein dishevelled homolog mig-5): (Nematoda Life Stage, in situ reporter) PMID:26952214
- msp-3 (Major sperm protein 3): (Nematoda Life Stage, in situ reporter) PMID:22991463
- nhr-67 (Nuclear hormone receptor family member nhr-67): (Nematoda Life Stage, in situ reporter) PMID:27472063; (Nematoda Life Stage, in situ reporter) PMID:17465684
- nob-1 (Homeobox protein nob-1): (adult Ce, in situ reporter) PMID:27472063; (L4 larva Ce, in situ reporter) PMID:27472063; 1 more
- pkc-1 (Protein kinase C;Protein kinase C-like 1B): (Nematoda Life Stage, in situ reporter) PMID:22991463
- pqn-41 (Polyglutamine-repeat protein pqn-41): (Nematoda Life Stage, in situ reporter) PMID:22363008
- rbx-1 (RING-box protein 1): (Nematoda Life Stage, in situ reporter) PMID:26952214
- rme-4 (UDENN domain-containing protein): (Nematoda Life Stage, in situ reporter) PMID:30220571
- sek-1 (Dual specificity mitogen-activated protein kinase kinase sek-1): (Nematoda Life Stage, in situ reporter) PMID:22363008
- set-16 (PHD-type domain-containing protein): (Nematoda Life Stage, in situ reporter) PMID:27472063
- smc-4 (Structural maintenance of chromosomes protein 4): (Nematoda Life Stage, in situ reporter) PMID:22991463
- sphk-1 (Sphingosine kinase 1): (Nematoda Life Stage, in situ reporter) PMID:22991463
- srsx-18 (G-protein coupled receptors family 1 profile domain-containing protein): (Nematoda Life Stage, in situ reporter) PMID:22991463
- srx-45 (Serpentine receptor class X 45): (Nematoda Life Stage, in situ reporter) PMID:22991463
- swd-2.2 (WD_REPEATS_REGION domain-containing protein): (Nematoda Life Stage, in situ reporter) PMID:27472063
- ten-1 (EGF-like domain-containing protein;Teneurin-1;Tox-GHH domain-containing protein): (Nematoda Life Stage, in situ reporter) PMID:15936327
- unc-5 (Netrin receptor unc-5): (Nematoda Life Stage, in situ reporter) PMID:10631179; (Nematoda Life Stage, in situ reporter) PMID:19906858
- wrm-1 (Armadillo repeat-containing protein wrm-1): (Nematoda Life Stage, in situ reporter) PMID:26952214
- yif-1 (Protein YIF1): (Nematoda Life Stage, in situ reporter) PMID:22991463
- zmp-1 (Matrix metalloproteinase-A): (Nematoda Life Stage, in situ reporter) PMID:19906858

Structure: linker cell
male gonad cell, leads gonad during morphogenesis and initiates union with cloaca
Identifier: WBbt:0005062
Parent terms: is a male gonadal cell; part of male gonad
